Organism: Homo sapiens
Source: Probes & Drugs

Targets (15):
- FFP: biochemical pActivity 4.35
- KMT2A (lysine methyltransferase 2A): biochemical pActivity 4.4
- GRIN1 (glutamate ionotropic receptor NMDA type subunit 1): biochemical pActivity 6.38
- GRIN2B (glutamate ionotropic receptor NMDA type subunit 2B): biochemical pActivity 6.38
- MEN1 (menin 1): biochemical pActivity 4.4
- GRIN2C (glutamate ionotropic receptor NMDA type subunit 2C): biochemical pActivity 6.38
- CYP2D6 (cytochrome P450 family 2 subfamily D member 6 (gene/pseudogene)): biochemical pActivity 7.0
- CYP1A2 (cytochrome P450 family 1 subfamily A member 2): biochemical pActivity 7.1
- GRIN2A (glutamate ionotropic receptor NMDA type subunit 2A): biochemical pActivity 6.38
- ALDH1A1 (aldehyde dehydrogenase 1 family member A1): biochemical pActivity 4.6
- GRIN3B (glutamate ionotropic receptor NMDA type subunit 3B): biochemical pActivity 6.38
- IMPA1 (inositol monophosphatase 1): biochemical pActivity 4.65
- GRIN2D (glutamate ionotropic receptor NMDA type subunit 2D): biochemical pActivity 6.38
- GRIN3A (glutamate ionotropic receptor NMDA type subunit 3A): biochemical pActivity 6.38
- CYP3A4 (cytochrome P450 family 3 subfamily A member 4): biochemical pActivity 8.5

Compound: L-701,252
